Gene list: Nephrosclerosis
Species: Homo sapiens
Database: Harmonizome dataset DISEASES Text-mining Gene-Disease Association Evidence Scores 2025
Set type: disease
Association: gene-disease associations from automated text-mining of biomedical literature
Measurement: association by text-mining

Genes (208):
REN AGT ALB ACE APOL1 TGFB1 NPHS1 MYH9 NPHS2 AGTR1 PTH CRP EPO CST3 KL UMOD SYNPO FN1 HAVCR1 FGF23 B2M NR3C2 CCN2 SERPINE1 EDN1
INS SLC5A2 APOM IL6 ACTN4 LCN2 CCL2 OGA SMAD3 NOS3 IL1B AQP2 SMAD7 TNF PODXL CD2AP MPO SMAD2 NOX4 TRPC6 AMBP FABP1 BMP7 RNLS GRK4
LRP2 SIRT1 ATP6AP2 PRTN3 PLA2R1 COL4A3 COL4A4 NPPA ACE2 AGTR2 ICAM1 KNG1 SHROOM3 C3 SPP1 MMP14 COL4A5 GPT SLC12A1 MTOR ATP1B1 XDH CFHR5 CD4 WT1
SGK1 HIF1A IFNG PTPRO SLC9A3 NPPB APOE CD68 EDNRA CYP11B2 PXDNL VCAM1 PXDN APOL6 FRMD3 ADIPOQ SLC12A3 NCF1 CDH1 IL17A PPARG MMP9 TGFB2 VWF LEP
AKT1 CFH IGF1 MYH14 ADAMTS13 MME DNAH8 DPP4 IL10 IL18 MMP2 HAMP KIRREL1 DUOX2 PLCE1 F3 CUBN ACTB TAGLN TIMP1 DUOX1 PPARGC1A TTC21B PRKD1 GAPDH
ADRB1 CYBB SCNN1A COL1A2 CYBA ZEB2 MMP7 STAT3 PECAM1 CD8A RHOA CYP4A11 TGFBR1 JUN EGF AHSG DDAH2 AVP GPX3 PLG ELN ROBO2 HSD11B2 DICER1 DDAH1
TGM2 GLP1R ATP4A ATP12A EGLN2 CASP3 COL4A1 TP53 RAMP3 COLEC11 SIRT3 MAPK3 S100A4 POSTN CTNNB1 GPX6 GPX2 GPX5 GPX8 GPX7 SMAD4 CCL5 MMEL1 SLC22A12 COQ6
PDGFB HMOX1 CASP1 TMEM171 TLR4 PTGIS NEDD4L DCN ADM AQP1 PTGS2 KIAA0513 CNKSR3 LMX1B DNAJC2 TTR IL1A MTHFR CLDN1 NLRP3 KCNJ1 CXCL8 PIK3CG THSD7A SOD2
PPARA ZEB1 IL4 DIDO1 NFE2L2 SMTN HLA-A COQ2
